WP1261 ErbB signaling pathway
Mus musculus, miEAA, miRWalk Pathways mature

microRNAs (42):
- mmu-let-7b-5p
- mmu-let-7c-5p
- mmu-mir-100
- mmu-miR-106b-5p
- mmu-miR-122-5p
- mmu-miR-125b-5p
- mmu-miR-136-5p
- mmu-miR-143-3p
- mmu-miR-148a-3p
- mmu-miR-148b-3p
- mmu-miR-149-5p
- mmu-miR-152-3p
- mmu-miR-15a-5p
- mmu-miR-16-5p
- mmu-miR-17-5p
- mmu-miR-181a-5p
- mmu-miR-223-3p
- mmu-miR-24-3p
- mmu-miR-26a-5p
- mmu-miR-291a-3p
- mmu-miR-291b-3p
- mmu-miR-294-3p
- mmu-miR-295-3p
- mmu-miR-297a-5p
- mmu-miR-302d-3p
- mmu-miR-30a-5p
- mmu-miR-30e-5p
- mmu-miR-324-3p
- mmu-miR-340-5p
- mmu-miR-34b-5p
- mmu-miR-362-5p
- mmu-miR-425-5p
- mmu-miR-449a-5p
- mmu-miR-451a
- mmu-miR-466h-5p
- mmu-miR-503-5p
- mmu-miR-541-5p
- mmu-miR-709
- mmu-miR-758-3p
- mmu-miR-7b-5p
- mmu-miR-9-5p
- mmu-miR-93-5p
